Organism: Candida parapsilosis CDC317
Source: Gene Ontology annotations
Aspect: molecular function
Evidence codes: IEA electronic annotation

Genes annotated directly (1):
- CPAR2_802060 (uncharacterized protein): enables, IEA

GO term: guanosine binding
Binding to guanosine.
Identifier: GO:1905108
Parent terms: is a purine ribonucleoside binding
